# purine nucleoside binding

Organism: Gallus gallus
Source: Gene Ontology annotations
Aspect: molecular function
Evidence codes: IEA electronic annotation

Binding to a purine nucleoside, a compound consisting of a purine base linked either to ribose or deoxyribose.

Genes annotated directly (1):
- OARD1 (O-acyl-ADP-ribose deacylase 1): enables, IEA

Identifier: GO:0001883
Parent terms: is a nucleoside binding
